GO term: cognition
Species: Gallus gallus
Database: Gene Ontology annotations
Description: The operation of the mind by which an organism becomes aware of objects of thought or perception; it includes the mental activities associated with thinking, learning, and memory.
Identifier: GO:0050890
Parent terms: is a nervous system process
Child terms with annotated genes: learning or memory (61)
Aspect: biological process
Evidence codes: IBA biological aspect of ancestor; IEA electronic annotation; ISS sequence or structural similarity

Genes annotated directly (3):
- CHRNA7 (cholinergic receptor nicotinic alpha 7 subunit): involved in, ISS PMID:8145738
- TH (tyrosine hydroxylase): involved in, IBA
- THL (tyrosine hydroxylase): involved in, IBA

Genes annotated directly: involved in, IEA (28):
- GTF2A1L (general transcription factor IIA, 1-like)
- SETD5 (SET domain containing 5)
- MAGT1 (magnesium transporter 1)
- TUSC3 (tumor suppressor candidate 3)
- SOBP (sine oculis binding protein homolog)
- DOP1B (DOP1 leucine zipper like protein B)
- METTL23 (methyltransferase like 23)
- NF1 (neurofibromin 1)
- CYFIP1 (cytoplasmic FMR1 interacting protein 1)
- LINS1 (lines homolog 1)
- DGCR2 (DiGeorge syndrome critical region gene 2)
- CHRNA4 (cholinergic receptor nicotinic alpha 4 subunit)
- SLC1A4 (solute carrier family 1 member 4)
- FAM107A (family with sequence similarity 107 member A)
- GPR155 (G protein-coupled receptor 155)
- GRM5 (glutamate receptor, metabotropic 5)
- CUX2 (cut like homeobox 2)
- ST3GAL4 (ST3 beta-galactoside alpha-2,3-sialyltransferase 4)
- STRA6 (stimulated by retinoic acid 6)
- A0A8V0XNW2
- GPR158 (G protein-coupled receptor 158)
- CTNS (cystinosin, lysosomal cystine transporter)
- CHMP2B (charged multivesicular body protein 2B)
- CHD7 (chromodomain helicase DNA binding protein 7)
- LHCGR (luteinizing hormone/choriogonadotropin receptor)
- JAKMIP1 (janus kinase and microtubule interacting protein 1)
- CHRNB2 (cholinergic receptor nicotinic beta 2 subunit)
- HOXA1 (homeobox A1)

Further genes annotated to more specific terms (58):
A0A8V0XVE9, A0A8V0Z3J2, ADCY3, APLP2, APP, ARC, ATAD1, ATXN1, ATXN1L, B2M, BLOC1S6, CAMK2N1, CAMK4, CHRD, CNTNAP2, COX16, CPEB3, DEAF1, DRD2, EGFR, EGR1, EIF4EBP2, EN1, EP300, EPHB2,
FGF13, FOXB1, FOXO6, GHSR, GRIN2A, GRIN2B, GUCY2D, HTT, LGMN, LOC101748577, MAP1A, NETO1, NOG, NRXN1, NRXN3, NTRK2, PLCB1, PLK2, PLN, PSEN1, PTN, RAPGEF3, RELN, RGS14, S100B,
SHANK2, SHANK3, SLC1A1, SLC8A2, SYNJ1, SYNPO, SYT11, SYT4
